Phenotype: increased histone H2A phosphorylation at rDNA during vegetative growth
Species: Schizosaccharomyces pombe
Database: PomBase single-locus phenotype annotations
Description: A cellular process phenotype observed in the vegetative growth phase of the life cycle in which histone H2A phosphorylation occurs to a greater extent than normal at ribosomal DNA. All histone H2A phosphorylation may be affected, or phosphorylation of specific sites on histone H2A may be increased.
Identifier: FYPO:0002604
Synonyms: increased histone H2A phosphorylation at ribosomal DNA during vegetative growth
Parent terms: is a increased histone H2A phosphorylation during vegetative growth
Child terms with annotated genes: increased histone H2A phosphorylation at rDNA during mitotic G2 phase (1); increased histone H2A phosphorylation at rDNA during mitotic S phase (1)

Genes whose perturbation gives this phenotype (2):
- pfh1 (DNA repair and recombination protein): pfh1+ (wild_type, Knockdown, Chromatin immunoprecipitation experiment) PMID:27611590
- rqh1 (RecQ type DNA helicase Rqh1): rqh1delta (deletion, Chromatin immunoprecipitation experiment) PMID:20661445

Further genes annotated to more specific terms (1):
- swi1 (replication fork protection complex subunit Swi1)
